# regulation of embryonic development (GO:0045995)

Organism: Caenorhabditis elegans
Source: WormEnrichr library GO Biological Process AutoRIF Predicted zscore
Set type: genes predicted for the term from their co-expression with genes already linked to it

Genes (200):
ama-1, ani-1, apc-17, apr-1, arid-1, athp-1, atm-1, attf-3, B0511.12, baz-2, bet-1, bltp-2, brf-1, C32D5.10, C50B6.3, C50F2.2, cam-1, capg-1, cbp-1, ccr-4, cdc-14, cdc-25.2, cdh-4, ced-4, ced-9,
chd-3, chd-7, cip-2A, citk-1, citk-2, cmtr-1, cnk-1, cnt-2, coh-1, csk-1, cyk-4, daf-1, dcap-2, depd-5, dip-2, dpy-21, dpy-28, efn-4, egl-27, emb-5, ergo-1, F12F6.1, F13B12.6, F23D12.2, F41H10.3,
F56C9.10, fzr-1, gei-4, gex-3, gld-4, glp-1, gls-1, gon-14, gon-4, gsox-1, hcp-1, hcp-6, hda-1, him-1, hmp-1, hmp-2, hmr-1, hrpr-1, hrpu-1, hsr-9, icp-1, ifet-1, ing-3, isw-1, jmjd-2,
K10C3.4, kin-4, lag-1, lat-1, let-418, let-526, let-711, let-765, lex-1, lin-13, lin-36, M01B12.4, M03C11.3, mab-20, maco-1, mask-1, mbk-2, mcd-1, mcm-2, mcm-7, meg-2, mel-11, mel-28, mep-1, mes-4,
mex-5, mig-38, mrck-1, mtm-3, mys-2, nhl-2, noca-1, npp-10, npp-14, npp-21, npp-3, npp-7, npp-8, par-3, pbrm-1, phf-10, picc-1, pig-1, pis-1, pole-1, ppm-1.D, pqe-1, pqn-20, pqn-59, pqn-65,
pqn-87, prp-8, pup-2, rbm-26, rbr-2, rcor-1, rga-4, rict-1, rif-1.1, rig-4, sam-10, sas-1, sax-2, sax-7, scc-1, scc-2, scc-3, sel-5, set-16, sftb-1, sin-3, smc-3, smc-4, smk-1, snf-6,
snrp-200, sop-3, spat-3, spr-5, spt-5, sqv-5, src-1, srgp-1, ssl-1, sumv-1, sup-17, sur-2, swsn-4, swsn-7, T11G6.5, T24B8.7, taf-2, taf-6.2, tag-266, tam-1, ten-1, tim-1, tlk-1, tmem-131, tol-1,
top-2, trcs-2, tres-1, trpp-9, trr-1, tsct-2, ubr-5, ulp-2, unc-40, unc-71, unc-84, vab-1, W04A8.6, wdr-20, wnk-1, xpo-1, Y48G1C.8, Y50D7A.8, Y77E11A.7, zen-4, zfp-1, ZK524.4, ZK688.5, ztf-20, zyg-9
